negative regulation of calcineurin-mediated signaling
Candida dubliniensis CD36, Gene Ontology annotations

Any process that stops, prevents or reduces the frequency, rate or extent of calcineurin-mediated signaling.

Identifier: GO:0106057
Parent terms: is a negative regulation of calcium-mediated signaling; is a regulation of calcineurin-mediated signaling
Regulates: negatively regulates calcineurin-mediated signaling
Aspect: biological process
Evidence codes: IEA electronic annotation

Genes annotated directly (1):
- CMK2 (calmodulin-dependent protein kinase): acts upstream of or within, IEA
